Organism: Homo sapiens
Source: miEAA, GO Annotations indirect mature

microRNAs (25):
- hsa-miR-4693-5p
- hsa-miR-4469
- hsa-miR-342-3p
- hsa-miR-4676-3p
- hsa-miR-452-5p
- hsa-miR-3162-3p
- hsa-miR-211-5p
- hsa-miR-4287
- hsa-miR-149-5p
- hsa-miR-204-5p
- hsa-miR-4685-3p
- hsa-miR-4713-5p
- hsa-miR-130b-3p
- hsa-miR-19b-3p
- hsa-miR-6832-3p
- hsa-miR-587
- hsa-miR-629-3p
- hsa-miR-6867-3p
- hsa-miR-892c-3p
- hsa-miR-183-5p
- hsa-miR-7113-3p
- hsa-let-7b-5p
- hsa-miR-484
- hsa-miR-16-5p
- hsa-miR-93-5p

microRNA set: histidine-tRNA ligase activity (GO:0004821)
